GO term: neuropeptide receptor activity
Species: Mus musculus
Database: Gene Ontology annotations
Description: Combining with a neuropeptide to initiate a change in cell activity.
Identifier: GO:0008188
Parent terms: is a G protein-coupled peptide receptor activity
Child terms with annotated genes: neuromedin U receptor activity (2); bombesin receptor activity (3); galanin receptor activity (8); corticotropin receptor activity (5); beta-endorphin receptor activity (1); neuropeptide Y receptor activity (12); somatostatin receptor activity (5); tachykinin receptor activity (3); G protein-coupled neurotensin receptor activity (2); L-DOPA receptor activity (1)
Aspect: molecular function
Evidence codes: IBA biological aspect of ancestor; IDA direct assay; IEA electronic annotation; IMP mutant phenotype; IPI physical interaction; ISO sequence orthology; ISS sequence or structural similarity; TAS traceable author statement

Genes annotated directly (13):
- Gpr139 (G protein-coupled receptor 139): enables, IDA PMID:16378626; IEA
- Gpr171 (G protein-coupled receptor 171): enables, IDA PMID:24043826
- Gpr83 (G protein-coupled receptor 83): enables, IDA PMID:27117253; IBA
- Grpr (gastrin releasing peptide receptor): enables, IMP PMID:26658875; IBA
- Kiss1r (KISS1 receptor): enables, IBA; IEA; ISO
- Mrgpra1 (MAS-related GPR, member A1): enables, IDA PMID:11551509
- Mrgpra4 (MAS-related GPR, member A4): enables, IDA PMID:11551509
- Nmbr (neuromedin B receptor): enables, IBA; ISO; IEA
- Nmur1 (neuromedin U receptor 1): enables, IPI with UniProtKB:P12760 PMID:15635449; IPI with UniProtKB:Q5H8A2 PMID:15635449; IBA; ISO
- Nmur2 (neuromedin U receptor 2): enables, IPI with UniProtKB:P12760 PMID:15635449; IPI with UniProtKB:Q5H8A2 PMID:15635449; IBA; ISO; 1 more
- Npbwr1 (neuropeptides B/W receptor 1): enables, IEA
- Npsr1 (neuropeptide S receptor 1): enables, IEA; ISS; IBA; ISO
- Ntsr1 (neurotensin receptor 1): enables, TAS PMID:8075503

Genes annotated directly: enables, IEA; ISO (5):
- Gpr37 (G protein-coupled receptor 37)
- Npffr1 (neuropeptide FF receptor 1)
- Npffr2 (neuropeptide FF receptor 2)
- Npy1r (neuropeptide Y receptor Y1)
- Npy2r (neuropeptide Y receptor Y2)

Genes annotated directly: enables, IBA (4):
Prlhr, Npy6r, Brs3, Cckbr

Further genes annotated to more specific terms (31):
Qrfpr, Rxfp4, Galr3, Npy5r, Mc2r, Ntsr2, Tacr2, Gpr143, Prokr1, Rxfp3, Sstr3, Oprm1, Tacr1, Mc4r, Sstr4, Gal, Sstr2, Mc5r, Cysltr2, Cysltr1, Tacr3, Prokr2, Sstr5, Qrfprl, Sstr1,
Galr2, Pgr15l, Npy4r, Galr1, Mc1r, Mc3r
